Organism: Homo sapiens
Source: miEAA, NPInter mature

microRNAs (1):
- hsa-miR-25-3p

microRNA set: NDUFAF3
